Gene list: 18842155-Table2
Species: Homo sapiens
Database: Harmonizome dataset GeneSigDB Published Gene Signatures
Study: PMID:18842155
Link: http://genesigdb.org/genesigdb/signaturedetail.jsp?signatureId=18842155-Table2
Set type: PubMedID
Association: gene-PubMedID associations by PubMedID of publication reporting gene signature
Measurement: association by data aggregation

Genes (26):
ANXA1, BSG, CD79B, CHRFAM7A, CXCL2, ELK3, FHIT, FLT3, GHITM, HOXA10, HOXA9, KLRK1, LGALS1, MBNL1, MEF2A, MEF2C, MEIS1, MME, MYLK, OTUB1, RYK, SMAD1, STK39, WFS1, YES1,
ZHX2
